Organism: Homo sapiens
Source: Enrichr library GO Biological Process 2026
Set type: genes annotated to a Gene Ontology biological process
Resource: http://www.geneontology.org/

Genes (12):
SLC18A1, SLC18A2, SLC18A3, SLC18B1, SLC22A1, SLC22A2, SLC22A3, SLC29A4, SLC6A2, SLC6A3, SLC6A4, SNCA

Set: Neurotransmitter Reuptake (GO:0098810)
